Organism: Candida albicans SC5314
Source: Gene Ontology annotations
Aspect: molecular function
Evidence codes: IEA electronic annotation

Genes annotated directly (1):
- CAALFM_C401910WA (transcription factor TFIIIC subunit): enables, IEA

Further genes annotated to more specific terms (3):
BRF1 CAALFM_C110920WA TBP1

GO term: RNA polymerase III cis-regulatory region sequence-specific DNA binding
Binding to a specific upstream regulatory DNA sequence (transcription factor recognition sequence or binding site) located in cis relative to the transcription start site (i.e., on the same strand of DNA) of a gene transcribed by RNA polymerase III. The transcribed region might be contain a single gene or a cistron containing multiple genes.
Identifier: GO:0000992
Parent terms: is a cis-regulatory region sequence-specific DNA binding; is a RNA polymerase III transcription regulatory region sequence-specific DNA binding
Child terms with annotated genes: RNA polymerase III type 1 promoter sequence-specific DNA binding (1); RNA polymerase III type 3 promoter sequence-specific DNA binding (2)
